dystonia, childhood-onset, with optic atrophy and basal ganglia abnormalities
Homo sapiens, GenCC gene-disease validity submissions

Identifier: MONDO:0015003

Genes (1):
- MECR (mitochondrial trans-2-enoyl-CoA reductase): strong (autosomal recessive, Labcorp Genetics (formerly Invitae)) PMID:27817865; strong (autosomal recessive, PanelApp Australia) PMID:27817865 PMID:31070877; strong (autosomal recessive, G2P) PMID:27817865; supportive (autosomal recessive, Orphanet) PMID:27817865
